Organism: Homo sapiens
Source: DisGeNET, curated associations
Class: Congenital Abnormality

Associated genes (15):
- MMP21 (matrix metallopeptidase 21): score 0.62; CTD, ORPHANET; 2 papers
- ACVR2B (activin A receptor type 2B): score 0.61; CTD, GENOMICS_ENGLAND, ORPHANET; 1 papers
- ZIC3 (Zic family zinc finger 3): score 0.60; GENOMICS_ENGLAND, ORPHANET; 1 papers
- NODAL (nodal growth differentiation factor): score 0.51; GENOMICS_ENGLAND, ORPHANET; 2 papers
- CFAP53 (cilia and flagella associated protein 53): score 0.51; GENOMICS_ENGLAND, ORPHANET; 2 papers
- LEFTY2 (left-right determination factor 2): score 0.50; CTD, ORPHANET; 1 papers
- DNAH5 (dynein axonemal heavy chain 5): score 0.32; GENOMICS_ENGLAND; 0 papers
- SHROOM3 (shroom family member 3): score 0.31; GENOMICS_ENGLAND; 1 papers
- PKD1L1 (polycystin 1 like 1, transient receptor potential channel interacting): score 0.31; ORPHANET; 1 papers
- DNAH9 (dynein axonemal heavy chain 9): score 0.30; ORPHANET; 1 papers
- GDF1 (growth differentiation factor 1): score 0.30; CTD; 0 papers
- CRIPTO (cripto, EGF-CFC family member): score 0.30; CTD; 1 papers
- LZTFL1 (leucine zipper transcription factor like 1): score 0.30; GENOMICS_ENGLAND; 1 papers
- CFC1 (cryptic, EGF-CFC family member 1): score 0.30; ORPHANET; 1 papers
- BCL9L (BCL9 like): score 0.30; GENOMICS_ENGLAND; 1 papers

Disease: Situs ambiguus
UMLS: C0266642
